Organism: Homo sapiens
Source: Enrichr library Rummagene kinases
Set type: gene sets mined from supplementary tables of open-access papers
Resource: https://rummagene.com/

Genes (14):
YAP1, RASSF8, NUMB, ARID3B, IGF2R, ZNF160, CREBBP, ZNF880, MIA, HES1, ZNF665, AGT, CNOT6L, ZNF347

Gene list: PMC10236829-12885 2023 10961 MOESM3 ESM.pdf-18-PRKCA PRKCA
Study: PMC10236829
